Compound: RIMEXOLONE
Species: Homo sapiens
Database: DSigDB
Evidence: PubChem bioassay activity

Targets (3):
- CFTR (CF transmembrane conductance regulator)
- NFE2L2 (NFE2 like bZIP transcription factor 2): Potency 0.0164 uM; Potency 0.0184 uM
- TDP1 (tyrosyl-DNA phosphodiesterase 1): Potency 12.9953 uM; Potency 16.3601 uM
